Calycosin
Homo sapiens, DSigDB

Evidence: ChEMBL activity

Targets (2):
- ATAD5 (ATPase family AAA domain containing 5): Potency 12990.0 nM
- POLB (DNA polymerase beta): Potency 25118.9 nM
